NONHSAG050795
Homo sapiens, miEAA, NPInter mature

microRNAs (18):
- hsa-miR-526b-3p
- hsa-miR-93-3p
- hsa-miR-143-3p
- hsa-miR-519d-3p
- hsa-miR-6088
- hsa-miR-106a-3p
- hsa-miR-106b-3p
- hsa-miR-186-3p
- hsa-miR-329-3p
- hsa-miR-20b-3p
- hsa-miR-452-3p
- hsa-miR-494-3p
- hsa-miR-374a-3p
- hsa-miR-374b-3p
- hsa-miR-4770
- hsa-miR-409-5p
- hsa-miR-379-3p
- hsa-miR-488-3p
